Organism: Homo sapiens
Source: ChEA3, ARCHS4 co-expression library
Content: the 300 genes whose expression follows the factor's most closely across public RNA-seq samples

Co-expressed genes (300):
SMAD2 SEH1L CRYGFP NUFIP2 OR1L6 SRGAP2B HNRNPU OR56A5 KLHL15 NSD1 PRKDC SMG1 TBC1D12 NUP153 TPR PPP1R15B HUWE1 CXADR MDN1 TRRAP PRPF8 TNPO1 CCDC186 IPO7 SFPQ
BIRC6 TICRR CNOT1 SPEN NSD2 XPO1 SECISBP2 ICE1 KLHL29 UBR4 UBA2 GTF3C4 RBM12 PANK3 UBR5 SCAF8 WNK1 ATP5MFP1 USP34 RIF1 CDK12 SERBP1 RNF169 ANAPC1 SP1
ZNF24 ARHGAP11A TOPBP1 CRYGD ACACA LRPPRC ALMS1 RFX7 LARP1 RBM12B IPO5 EIF3A NR2C2 QSER1 SYCP2 MACF1 KPNB1 DDX17 NFAT5 ASXL2 TASOR2 EP300 HEATR1 MED13 TMPO
USP9X NUP205 MRPS21P7 CCNA2 KMT2A ZC3H11A USP24 SMARCC1 PARP1 TCF20 CKAP5 PDS5A DHX9 CD2AP TRIP12 MGA KMT2D EIF4B IRS4 SRRM2 BCOR ILF3 PTAR1 UGGT1 GORAB
MRPS17P3 SF3B3 KDM3B CAPRIN1 SMC1A MED13L RBM33 RRP1B IREB2 CHML GABARAP BPTF KRTAP9-7 LRBA CHD8 ECPAS TAOK1 SETD5 SMG1P1 STRN HASPIN G3BP1 SACS DIDO1 CREBZF
SETX ELK4 HAUS6 SRCAP POLR1A POLA1 PURB TMEM95 PRR14L ASCC3 XPO5 URB1 DYRK1A U2SURP DICER1 URI1 ANKRD17 SYNCRIP URB2 USP7 RANBP2 BRWD3 TAF1 BRWD1 IGF2BP1
DDX21 SRSF1 GCN1 BCLAF1 HNRNPL POLE MYSM1 ZBTB10 GTF2I WAC AHCTF1 VPS13A NUP155 DDX6 VPS13D CLTC TRA2B ATP6V1F SYNE2 RBM15 SMC4 SERF2 DDI2 HECTD1 UBAP2L
VANGL2 BAZ1B AFF4 ZNF609 TTLL5 SETD2 MDC1 CDC25A DDX11 ZNF146 UBE3C AFF1 DENND11 NMTRS-TGA3-1 IGHD1-1 IGHD1-14 IGHD1-20 IGHD1-26 IGHD1-7 IGHD1OR15-1A IGHD1OR15-1B IGHD2-21 IGHD4-11 IGHD4-17 IGHD4-23
IGHD4-4 IGHD4OR15-4A IGHD4OR15-4B IGHD5-12 IGHD5-18 IGHD5-24 IGHD5-5 IGHD5OR15-5A IGHD5OR15-5B IGHD6-13 IGHD6-19 IGHD6-25 IGHD6-6 IGHD7-27 IGHVIII-22-2 TRBD1 TRDD1 TRDD2 TRDD3 TRIM60P10Y ELOCP4 CREBBP LSM14A KRTAP5-14P DDX42
LMNB1 IGHD3OR15-3A IGHD3OR15-3B KANSL1 ELOCP13 TSPY21P SSRP1 FUBP1 PRRC2B HNRNPA3 VPS13B TRPM7 KIF11 TAB3 YLPM1 ARFGEF1 YWHAEP2 PTPN11 TSPY16P SMG1P3 BRD2 INCENP UHMK1 TJP1 MTND3P3
CEP192 CCNT1 PUS7 IGHD2OR15-2A IGHD2OR15-2B ATAD2 LNPEP NF1 HCFC1 RLIM ELOCP9 SELENOI NIPBL HERC2 CDY8P ATP11B ARHGEF12 GPX1 FANCI DDX39B ERBIN RNASEK MSH6 ATM NUCKS1
RAD21 CLASP1 LAMTOR4 GTF3C1 DIS3 TEAD1 ZBED4 WAPL BRI3 KAT6A SLK HNRNPUL1 ACIN1 NCAPD2 PRPF3 NCAPD3 ASPM SUZ12 MTOR MCM8 XPO4 MTND3P20 UBR3 SNRNP200 RPL4

Transcription factor: ZNF507 (zinc finger protein 507)
